Structure: ABplaapppp
Species: Caenorhabditis elegans
Database: Alliance of Genome Resources curated wild-type expression
Description: Embryonic cell of pedigree ABplaapppp, precursor of embryonic large hypodermal syncytium.
Identifier: WBbt:0006477
Synonyms: hyp7
Parent terms: is a embryonic cell; is a hyp7 precursor cell

Genes expressed here (5):
- egl-18 (Putative transcription factor egl-18): (Nematoda Life Stage, in situ reporter) PMID:11532911
- elt-6 (Transcription factor elt-6): (Nematoda Life Stage, in situ reporter) PMID:11532911
- ina-1 (Integrin alpha ina-1): (Nematoda Life Stage, in situ reporter) PMID:20226672
- lin-14 (Protein lin-14): (Nematoda Life Stage, immunohistochemistry) PMID:2922060; (Nematoda Life Stage, immunohistochemistry) PMID:1916265
- ten-1 (EGF-like domain-containing protein;Teneurin-1;Tox-GHH domain-containing protein): (Nematoda Life Stage, in situ reporter) PMID:15936327
